Organism: Arabidopsis thaliana
Source: Gene Ontology annotations
Aspect: biological process
Evidence codes: IBA biological aspect of ancestor; IEA electronic annotation; IGI genetic interaction; IMP mutant phenotype; TAS traceable author statement

Genes annotated directly (5):
- AT1G34220 (Regulator of Vps4 activity in the MVB pathway protein): acts upstream of or within, IGI with EXT-like PMID:34125207
- AT3G19870 (AP-5 complex subunit beta-like protein): involved in, IEA; IBA
- BLOS1 (GCN5L1 family protein): acts upstream of or within, TAS PMID:20971704 | involved in, IBA
- EXT-like (hydroxyproline-rich glycoprotein family protein): acts upstream of or within, IGI with AT1G34220 PMID:34125207
- KEG (protein kinases;ubiquitin-protein ligase): acts upstream of or within, IMP PMID:23192225

Genes annotated directly: involved in, IBA (7):
AT2G20790, EHD2, AT3G28430, SKD1, VCL1, AT1G21630, EHD1

Further genes annotated to more specific terms (70):
- AMSH1 (associated molecule with the SH3 domain of STAM 1)
- AMSH2 (associated molecule with the SH3 domain of STAM 2)
- AMSH3 (associated molecule with the SH3 domain of STAM 3)
- ARA6 (Ras-related small GTP-binding family protein)
- AT1G06210 (ENTH/VHS/GAT family protein)
- AT1G15130
- AT1G21380 (Target of Myb protein 1)
- AT1G32410 (Vacuolar protein sorting 55 (VPS55) family protein)
- AT1G48550 (Vacuolar protein sorting-associated protein 26)
- AT1G50120 (immunoglobulin)
- AT1G50730 (uncharacterized protein)
- AT1G50970 (Membrane trafficking VPS53 family protein)
- AT1G55830 (coiled-coil protein)
- AT1G71300 (Vps52 / Sac2 family)
- AT1G76970 (Target of Myb protein 1)
- AT1G80500 (SNARE-like superfamily protein)
- AT2G19240 (Ypt/Rab-GAP domain of gyp1p superfamily protein)
- AT2G20930 (SNARE-like superfamily protein)
- AT2G27900 (coiled-coil protein)
- AT2G38410 (ENTH/VHS/GAT family protein)
- AT2G46560 (transducin family protein / WD-40 repeat family protein)
- AT3G08790 (ENTH/VHS/GAT family protein)
- AT3G31960 (miscRNA)
- AT3G61480 (Quinoprotein amine dehydrogenase, beta chain-like; RIC1-like guanyl-nucleotide exchange factor)
- AT4G02030
- AT4G29950 (Ypt/Rab-GAP domain of gyp1p superfamily protein)
- AT4G32760 (ENTH/VHS/GAT family protein)
- AT5G01760 (ENTH/VHS/GAT family protein)
- AT5G04920 (EAP30/Vps36 family protein)
- AT5G16880 (Target of Myb protein 1)
- AT5G28350 (Quinoprotein amine dehydrogenase, beta chain-like; RIC1-like guanyl-nucleotide exchange factor)
- AT5G57210 (Ypt/Rab-GAP domain of gyp1p superfamily protein)
- AT5G63640 (ENTH/VHS/GAT family protein)
- CLUB (CLUB)
- GN (sec7 domain-containing protein)
- HIT1 (Membrane trafficking VPS53 family protein)
- MAG1 (Calcineurin-like metallo-phosphoesterase superfamily protein)
- POK (Vps52 / Sac2 family)
- RAB6A (Ras-related small GTP-binding family protein)
- RABA4B (RAB GTPase homolog A4B)
- RABH1a (RAB GTPase homolog H1A)
- RABH1c (RAB GTPase homolog H1C)
- RABH1d (RAB GTPase homolog H1D)
- RABH1e (RAB GTPase homolog H1E)
- SNF7.1 (SNF7 family protein)
- SNF7.2 (SNF7 family protein)
- SNX1 (sorting nexin 1)
- SYTA (synaptotagmin A)
- TRS120 (TRS120)
- VPS2.1 (SNF7 family protein)
- VPS2.2 (SNF7 family protein)
- VPS2.3 (vacuolar protein sorting-associated protein 2.3)
- VPS20.1 (SNF7 family protein)
- VPS20.2 (vacuolar protein sorting-associated protein 20.2)
- VPS22 (EAP30/Vps36 family protein)
- VPS24.1 (SNF7 family protein)
- VPS24.2 (SNF7 family protein)
- VPS25 (E2F/DP family winged-helix DNA-binding domain-containing protein)
- VPS26A (vacuolar protein sorting 26A)
- VPS26B (vacuolar protein sorting 26B)
- VPS28-1 (vacuolar protein sorting-associated protein-like protein)
- VPS28-2 (Vacuolar protein sorting-associated protein VPS28 family protein)
- VPS35A (vacuolar protein sorting-associated 35A-like protein)
- VPS35B (VPS35 homolog B)
- VPS35C (VPS35 homolog C)
- VPS46.1 (vacuolar protein sorting 46.1)
- VPS46.2 (SNF7 family protein)
- VPS54 (VPS54)
- VPS60.1 (SNF7 family protein)
- VPS60.2 (SNF7 family protein)

GO term: endosomal transport
The directed movement of substances mediated by an endosome, a membrane-bounded organelle that carries materials enclosed in the lumen or located in the endosomal membrane.
Identifier: GO:0016197
Synonyms: endosome localisation
Parent terms: is a vesicle-mediated transport; is a intracellular transport
Child terms with annotated genes: endocytic recycling (14); endosome transport via multivesicular body sorting pathway (34); retrograde transport, endosome to Golgi (31); vesicle-mediated transport between endosomal compartments (2)
